Organism: Homo sapiens
Source: Enrichr library DisGeNET
Set type: genes associated with a disease
Resource: https://www.disgenet.org

Genes (25):
SDHA, CASR, SURF1, NALCN, BCS1L, COX15, GBA1, NDUFS8, NDUFA2, NDUFAF2, FOXRED1, NDUFA12, COX10, IL12B, GNA11, NDUFA10, KRT14, NDUFA9, HLA-B, MLX, KRT5, NDUFS3, NDUFS4, NDUFAF6, NDUFS7

Set: Abnormal pattern of respiration
